microRNA set: response to interleukin-1
Species: Mus musculus
Database: miEAA, miRPathDB GO Biological process mature

microRNAs (1):
mmu-miR-2861
